Organism: Homo sapiens
Source: Harmonizome dataset Reactome Pathways 2024
Set type: pathway
Association: protein-pathway associations from curated pathways
Measurement: association by literature curation

Genes (18):
ST3GAL4, ST3GAL3, ATP2A1, NOTCH3, RAB6A, ATP2A2, NOTCH4, NOTCH2, B4GALT1, MFNG, SEL1L, NOTCH1, RFNG, ATP2A3, FURIN, LFNG, ST3GAL6, TMED2

Gene list: Pre-NOTCH Processing in Golgi
Link: https://reactome.org/PathwayBrowser/#/R-HSA-1912420
